Disease: short-rib thoracic dysplasia 9 with or without polydactyly
Species: Homo sapiens
Database: Alliance of Genome Resources disease annotations
Description: An asphyxiating thoracic dystrophy that has material basis in homozygous or compound heterozygous mutation in the IFT140 gene on chromosome 16p13.
Identifier: DOID:0110097
Synonyms: conorenal dysplasia; conorenal syndrome; Mainzer-Saldino chondrodysplasia; Mainzer-Saldino disease; Mainzer-Saldino syndrome; MZSDS
Parent terms: is a asphyxiating thoracic dystrophy; is a autosomal recessive disease; is a cerebellar ataxia; is a retinitis pigmentosa
Evidence codes: IAGP association of genotype and phenotype; IEA electronic annotation

Associated genes (1):
- IFT140 (intraflagellar transport 140): implicated, IAGP | implicated via orthology, IEA based on Ift140 (Mmu)
